Set: sulfur amino acid biosynthetic process
Species: Homo sapiens
Database: Harmonizome dataset GO Biological Process Annotations
Description: The chemical reactions and pathways resulting in the formation of amino acids containing sulfur, comprising cysteine, methionine and selenocysteine. (Gene Ontology, GO_0000097)
Link: http://amigo.geneontology.org/amigo/term/GO:0000097
Set type: biological process
Association: gene-biological process associations from curated gene annotations
Measurement: association by literature curation

Genes (20):
EIF2B2, MTHFD1, MRI1, MTAP, BHMT2, GGT1, AHCY, MTHFD2L, EIF2B1, ADI1, MTHFR, CTH, EIF2B4, MTR, APIP, ENOPH1, CDO1, BHMT, GOT1, MTRR
